Cell type: Ci2c-like cells, Embros
Species: Mus musculus
Database: singleCellBase
Papers: Single-Cell RNA-Seq Reveals Dynamic Early Embryonic-like Programs during Chemical Reprogramming
Tissue: Embros

Markers, PMID 29937202 (4):
- Dppa
- Pou5f1 (POU domain, class 5, transcription factor 1)
- Tcstv1a (2 cell stage variable group member 1A)
- Zscan4
